TSEN34
Homo sapiens, miEAA, miRTarBase mature

microRNAs (15):
hsa-miR-7-5p hsa-miR-619-3p hsa-miR-6073 hsa-miR-4699-3p hsa-miR-190a-3p hsa-miR-26b-5p hsa-miR-193b-3p hsa-miR-197-3p hsa-miR-7852-3p hsa-miR-4255 hsa-miR-129-5p hsa-miR-4803 hsa-miR-490-3p hsa-miR-5580-3p hsa-miR-142-3p
